GO term: N4-(beta-N-acetylglucosaminyl)-L-asparaginase activity
Species: Xenopus tropicalis
Database: Gene Ontology annotations
Description: Catalysis of the reaction: N(4)-(beta-N-acetyl-D-glucosaminyl)-L-asparagine + H2O = N-acetyl-beta-D-glucosaminylamine + L-aspartate + H+.
Identifier: GO:0003948
Parent terms: is a hydrolase activity, acting on carbon-nitrogen (but not peptide) bonds, in linear amides
Aspect: molecular function
Evidence codes: IEA electronic annotation

Genes annotated directly (1):
- aga (aspartylglucosaminidase): enables, IEA
